Organism: Homo sapiens
Source: ChEA3 tissue library, innate immunity
Content: genes co-expressed with the factor in samples of this tissue

Co-expressed genes (300):
GFRA1, ERBB4, ARK2C, DCLK1, LRATD1, PLXNA2, MCC, TENM3, ANK2, ADGRL2, LIMCH1, IL17RD, ADCYAP1R1, DCLK2, POU3F4, MN1, STOX2, ADCY1, MAGI1, CHL1, FAT3, SRGAP3, LRP2, AFDN, MAGI3,
DACH1, PPP1R9A, CSRNP3, POU3F2, PNMA2, DCX, FNBP1L, NELL2, ABI2, MYEF2, SOX9, SCN3A, MYH10, ZIC3, MPDZ, MAP6, CTNND2, LRRC4C, FZD3, NBEA, MYT1L, CELSR2, ZIC1, WNT3, ADGRL3,
RP3-403A15.5, ROBO1, ASXL3, PARD3B, CLVS2, MAP2, ZIC4, NTRK2, TMEM178B, PCDH18, WNK2, KIF1B, LRP1B, AKT3, VANGL2, PREX2, RAB3C, KIAA1549, TJP1, NFIA, RUNX1T1, RBFOX2, JAM2, NEO1, CXXC4,
CACNA2D1, CPLX2, WASF3, GLI3, PAX3, PODXL, ARHGAP21, ST8SIA2, DOK6, PAK3, ABAT, TRIM2, COL4A5, NOVA1, CRB2, PTPRZ1, SOX11, DZIP1, CNTN4, MAPK10, TMEM47, GRIA3, KIAA1549L, MAP1B, SYT1,
KIF5A, NRCAM, NINL, SCN3B, NOVA2, PPP2R2B, KIF5C, ROBO2, FHOD3, NAP1L3, WWTR1, TMEFF1, MBOAT2, ZNF532, CBX1, FIGN, KIF3A, NDFIP1, SLC1A2, LYPD1, GPR161, TUBB2B, WNK3, PCDHB2, NPAS3,
ZNF608, NMNAT2, ZNF536, UNC5D, RFX4, PCYT1B, PEG3, SORBS1, SEMA6A, CADM3, ZNF711, PFN2, DPP10, PPFIA2, QKI, ADGRB3, RFX3, SERTAD4, CXADR, PGAP4, CADM2, DPYSL3, SLC16A9, MSI2, SDK1,
LRRN3, CDH2, TSPAN18, KIAA1958, SCRN1, PCDHB10, ST8SIA1, RBFOX1, PDE3A, EBF2, ZFHX4, TTC3, CACHD1, AKAP6, GRIA4, BSN, DLG5, DLG2, GRID2, RAB6B, CASD1, PYGO1, FMN2, RUFY3, GPM6B,
ZIC5, POU3F3, TCAF1, NOL4, PLPPR1, LMX1B, GOLGA2P10, LRCH2, NUDT3, GRIA1, NOS1AP, MEGF10, ELMOD1, ARL10, PRRC2B, SMARCA1, SPTBN1, TENM4, DDAH1, DCC, SYT13, USP22, RCN1, MMP16, TOX3,
ANKRD50, PTPRD, SEPTIN3, SYT11, KLHDC8A, NLGN4X, LCA5, PGAP1, PLCH1, TMEFF2, KIAA0408, EGLN1, PAK5, PRICKLE2, LRP6, MORN4, ELAVL2, FAM171A1, CCDC102B, IRX2, KCTD3, NAP1L1, PAM, PEG10, SLC35F1,
GRIN2B, SALL2, PCDHGB6, RGS8, TUB, EFNB2, VGLL3, CASK, KIF3C, PCDH10, PIP4K2B, ZNF354C, RCN2, SCN2A, TENM1, KIF21A, CLSTN2, NSG1, GAB1, THSD7A, DENND2A, MID1, FRRS1L, PNMA8A, EFNB3,
GPM6A, EDNRB, PTPRF, PCDHGB7, NCAM2, CNTN1, SV2A, AUTS2, CNN3, DPYSL5, NR2F2, FLRT3, B3GALNT1, MYCN, PDE9A, NREP, SCHIP1, SOX1, PLPPR4, SOX4, ARHGEF25, TMTC4, ZEB1, NLGN3, SNAP91,
FBXO11, RELN, LRRTM2, PTPN21, CD24, MEX3A, GRM5, RP11-382A20.3, FAM171B, APC2, TMOD2, SPHKAP, CRMP1, SCAMP1, GRIA2, SLC16A14, PCDHA6, TENM2, SNCAIP, MTURN, SGCB, TMEM200C, AGAP1, KLHL23, TAFA5

Transcription factor: PBX1 (PBX homeobox 1)
